# CAPECITABINE

Organism: Homo sapiens
Source: DSigDB
Evidence: text mining of abstracts

Genes named with it (50):
- HRAS (HRas proto-oncogene, GTPase): PMID 22363067, 20697127, 23435671, 23174912, 24210078, 23077464
- BCL2 (BCL2 apoptosis regulator): PMID 22351692, 22832932, 24233024, 21623901, 23161287
- PGR (progesterone receptor): PMID 21874117, 23104222, 24212668, 24503803, 21734419, 22174585
- PTEN (phosphatase and tensin homolog): PMID 21162897, 21676217, 20947270, 20189053, 22672749, 21293538
- CSF3 (colony stimulating factor 3): PMID 22734012, 20712886, 19526361, 20700740, 22993377, 22334231
- IL6 (interleukin 6): PMID 20414027, 20619142, 20619142, 22580817, 24374727, 24297682
- CAGE1 (cancer antigen 1): PMID 21741716, 21447969, 21254020, 24023496, 20618365
- AK5 (adenylate kinase 5): PMID 19657639, 20839031, 20215798, 20092990, 21590447, 24173967
- ADAMTS13 (ADAM metallopeptidase with thrombospondin type 1 motif 13): PMID 24424115, 20167491, 23152018, 24268206, 19777259, 24719926
- RPN2 (ribophorin II): PMID 24023346, 23848024, 23508452, 24403461, 24349363, 23867588
- NSG1 (neuronal vesicle trafficking associated 1): PMID 24378101, 21424389, 23017148, 22832932, 21623901
- PLXNA3 (plexin A3): PMID 23985261, 22134838, 20428874, 22855151, 21575503, 21811425
- ELF3 (E74 like ETS transcription factor 3): PMID 24378101, 21424389, 22351692, 24233024, 20955617
- NR4A1 (nuclear receptor subfamily 4 group A member 1): PMID 22396769, 22460617, 24899084, 20368559, 24347519, 24761854
- HBB (hemoglobin subunit beta): PMID 22584331, 23532629, 22341133, 20977739, 24714208, 22526409
- TYMS (thymidylate synthetase): PMID 21794207, 20656421, 20016369, 20567941, 24732946, 23053266
- ESR1 (estrogen receptor 1): PMID 23104222, 24212668, 21684812, 21726350, 21750964, 23267971
- XRCC1 (X-ray repair cross complementing 1): PMID 21355978, 21358295, 22026922, 22909207, 22799365
- ERCC1 (ERCC excision repair 1, endonuclease non-catalytic subunit): PMID 20622964, 20700125, 21168393, 23358102, 19850635, 20955617
- CYREN (cell cycle regulator of NHEJ): PMID 24646719, 20106720, 21263095, 21267531, 20479552, 20414027
- BID (BH3 interacting domain death agonist): PMID 22681700, 21556747, 20339913, 21626051, 21861888, 20670085
- IKZF3 (IKAROS family zinc finger 3): PMID 21750558, 21861888, 21300933, 23207621, 22699811
- MTHFR (methylenetetrahydrofolate reductase): PMID 23263912, 24338217, 23407049, 22388795, 22909207, 22799365
- CSF2 (colony stimulating factor 2): PMID 24292263, 21358101, 23091116, 24954781, 24954781
- CCL20 (C-C motif chemokine ligand 20): PMID 24377041, 19877119, 21796454, 24949438, 24629143, 21267531
- ALB (albumin): PMID 19829097, 20967470, 22797384, 23829232, 24454001, 24755296
- TENM1 (teneurin transmembrane protein 1): PMID 20618366, 24953359, 21782322, 22736131, 22855141, 20955617
- FLT1 (fms related receptor tyrosine kinase 1): PMID 21868546, 21868546, 20395787, 23749935, 21854597, 22139032
- KRT6B (keratin 6B): PMID 24349363, 24135868, 21324184, 24297682, 24923572
- SLC6A8 (solute carrier family 6 member 8): PMID 24578238, 21093174, 20564136, 24393984, 22430888, 23773391
- APOBEC3B (apolipoprotein B mRNA editing enzyme catalytic subunit 3B): PMID 24022189, 21804305, 21915635, 21325291, 21404106, 23959266
- PR@: PMID 20647708, 21677500, 21997165, 20229176, 20167491, 23152018
- ERBB3 (erb-b2 receptor tyrosine kinase 3): PMID 21677477, 20072830, 22848366, 24756789, 23816254
- MTOR (mechanistic target of rapamycin kinase): PMID 21526353, 20460474, 22367239, 20855840, 20473165
- IGHD1-7 (immunoglobulin heavy diversity 1-7): PMID 23852665, 23247898, 22003071, 22649126, 23196784, 23477731
- ERBB2 (erb-b2 receptor tyrosine kinase 2): PMID 20414020, 22396769, 20632056, 22048876, 23207624, 23721860
- VEGFA (vascular endothelial growth factor A): PMID 20125120, 20125120, 23587228, 24746899, 23876062, 23963139
- TP53 (tumor protein p53): PMID 24378101, 22534478, 21373875, 21508389, 21508389, 22832932
- SST (somatostatin): PMID 22645227, 23275776, 24312683, 24213230, 24618436, 20724903
- EGF (epidermal growth factor): PMID 23411960, 24367204, 20503416, 23077464, 22495718, 22824079
- OPTN (optineurin): PMID 20619142, 20619142, 23485624, 23485624, 24374727, 21224365
- LCN1 (lipocalin 1): PMID 22322836, 19657639, 19877119, 20656421, 24807807, 20016369
- CEACAM3 (CEA cell adhesion molecule 3): PMID 20924373, 24155677, 22945335, 21093174, 24212668, 23466482
- PIK3CD (phosphatidylinositol-4,5-bisphosphate 3-kinase catalytic subunit delta): PMID 21676217, 21527065, 22672749, 21293538, 23481512
- PPARG (peroxisome proliferator activated receptor gamma): PMID 22617773, 21048041, 22580817, 22351692, 22797392, 22832932
- EGFR (epidermal growth factor receptor): PMID 23332349, 21537884, 22039084, 22444716, 21763562, 20724575
- CYP2C8 (cytochrome P450 family 2 subfamily C member 8): PMID 22426923, 20671989, 24088129, 24088129, 24088129, 22162925
- DPYS (dihydropyrimidinase): PMID 20146975, 19877119, 24394000, 23856855, 20204365, 20926454
- AHI1 (Abelson helper integration site 1): PMID 24215848, 22039086, 21273347, 21646616, 24374727, 23930204
- COG3 (component of oligomeric golgi complex 3): PMID 22473163, 21646616, 21641636, 21273607, 20947270, 24353011
